AGO3 (Homo sapiens): relations recorded in curated interaction databases

AGO3 interacts with ACTB (IntAct) [PMID 19167051]; AGO1 (BioGRID) [PMID 24778252, 33961781]; AGO2 (IntAct/BioGRID) [PMID 17932509, 19167051, 24778252, 29395067, 35271311]; AGO4 (IntAct/BioGRID) [PMID 19167051, 24778252, 33961781]; ANKMY2 (IntAct/BioGRID) [PMID 26186194, 28514442, 33961781]; ANKRD17 (BioGRID) [PMID 29395067]; AP3B1 (IntAct/BioGRID) [PMID 26186194, 28514442, 33961781]; AP3D1 (IntAct/BioGRID) [PMID 26186194, 28514442, 33961781]; AP3M1 (IntAct/BioGRID) [PMID 26186194, 28514442, 33961781]; AP3S1 (IntAct/BioGRID) [PMID 26186194, 28514442, 33961781]; ATAD3B (IntAct/BioGRID) [PMID 19167051]; ATOH1 (BioGRID) [PMID 27542412]; ATP4B (IntAct/BioGRID) [PMID 21988832]; ATP6V0D2 (IntAct/BioGRID) [PMID 21988832]; ATXN2 (BioGRID) [PMID 29395067]; BAG5 (IntAct/BioGRID) [PMID 26496610]; BCAR1 (IntAct) [PMID 28007913]; BDNF (IntAct/BioGRID) [PMID 21988832]; BICD1 (BioGRID) [PMID 28718761]; BRCA1 (BioGRID) [PMID 26831064]; CAND1 (IntAct/BioGRID) [PMID 21145461]; CCT3 (IntAct/BioGRID) [PMID 19167051]; CELF1 (BioGRID) [PMID 29395067]; CEP85 (BioGRID) [PMID 29395067]; CFTR (IntAct) [PMID 35156780].
AGO3 interacts with CIR1 (IntAct/BioGRID) [PMID 26496610]; CLNS1A (IntAct/BioGRID) [PMID 19167051]; CNOT2 (BioGRID) [PMID 29395067]; CNOT6L (BioGRID) [PMID 29395067]; CNOT7 (BioGRID) [PMID 29395067]; CNOT9 (BioGRID) [PMID 29395067]; COPB2 (BioGRID) [PMID 35271311]; COPE (BioGRID) [PMID 35271311]; CPEB1 (IntAct/BioGRID) [PMID 35140242]; CPEB4 (BioGRID) [PMID 29395067]; CTIF (BioGRID) [PMID 29395067]; CUL3 (IntAct/BioGRID) [PMID 21145461]; CUL5 (IntAct/BioGRID) [PMID 21145461]; CUL7 (BioGRID) [PMID 31343991]; DAZL (BioGRID) [PMID 29395067]; DBT (IntAct/BioGRID) [PMID 19167051]; DCP1A (BioGRID) [PMID 29395067]; DDOST (IntAct/BioGRID) [PMID 19167051]; DDX6 (BioGRID) [PMID 29395067]; DICER1 (IntAct/BioGRID) [PMID 12906857, 24778252, 26496610]; DNAJA1 (IntAct/BioGRID) [PMID 19167051]; ECH1 (IntAct) [PMID 29426014]; ECI2 (IntAct) [PMID 29426014]; EDC4 (IntAct/DIP) [PMID 23064648]; EEF1A1 (IntAct/BioGRID) [PMID 19167051].
AGO3 interacts with EIF3L (IntAct/BioGRID) [PMID 19167051]; EIF4B (IntAct/BioGRID) [PMID 19167051]; EIF4ENIF1 (BioGRID) [PMID 29395067]; FAM120C (BioGRID) [PMID 29395067]; FBXO7 (BioGRID) [PMID 33961781]; FKBP5 (IntAct/BioGRID) [PMID 26186194, 28514442, 33961781, 35271311]; FLNA (IntAct/BioGRID) [PMID 19167051]; FUBP3 (BioGRID) [PMID 29395067]; FXR2 (BioGRID) [PMID 29395067]; G3BP1 (BioGRID) [PMID 29395067]; GARRE1 (BioGRID) [PMID 29395067]; GLDC (BioGRID) [PMID 34244482]; HELZ (BioGRID) [PMID 29395067]; HNRNPD (BioGRID) [PMID 26318153]; HSP90AA1 (IntAct/BioGRID) [PMID 19167051, 25036637, 26186194, 28514442, 33961781]; HSP90AA5P (IntAct/BioGRID) [PMID 26186194, 28514442, 33961781]; HSP90AB1 (IntAct/BioGRID) [PMID 19167051]; HSP90AB3P (IntAct/BioGRID) [PMID 26186194, 28514442, 33961781]; HSP90AB4P (IntAct/BioGRID) [PMID 26186194, 28514442, 33961781]; HSPA9 (IntAct/BioGRID) [PMID 19167051]; IPO8 (IntAct/BioGRID) [PMID 19167051]; KIF14 (BioGRID) [PMID 31586073]; KIF20A (BioGRID) [PMID 31586073]; KIF23 (BioGRID) [PMID 31586073]; LIMD1 (IntAct) [PMID 28683311].
AGO3 interacts with LONRF3 (IntAct/BioGRID) [PMID 26186194, 28514442, 33961781]; LSM14A (BioGRID) [PMID 29395067]; LZTS2 (BioGRID) [PMID 29395067]; MAP1LC3A (IntAct) [PMID 20562859]; MARK1 (BioGRID) [PMID 36736316]; MARK2 (BioGRID) [PMID 36736316]; MARK3 (BioGRID) [PMID 36736316]; MEX3B (BioGRID) [PMID 29395067]; MKRN2 (BioGRID) [PMID 29395067]; MOV10 (BioGRID) [PMID 29395067]; MYC (BioGRID) [PMID 35013218]; MYCN (BioGRID) [PMID 35013218]; MYH9 (IntAct/BioGRID) [PMID 19167051]; NINL (BioGRID) [PMID 28718761]; OTUD4 (IntAct/BioGRID) [PMID 19167051, 29395067]; PABPC1 (BioGRID) [PMID 29395067]; PATL1 (BioGRID) [PMID 29395067]; PHB2 (IntAct/BioGRID) [PMID 19167051]; PHIP (BioGRID) [PMID 31753913]; PPP5C (IntAct/BioGRID) [PMID 28330616]; PRKAR1A (BioGRID) [PMID 24778252]; PRMT5 (IntAct/BioGRID) [PMID 19167051]; PRPF31 (IntAct/BioGRID) [PMID 19167051]; PRRC2A (BioGRID) [PMID 29395067]; PSPC1 (IntAct/BioGRID) [PMID 19167051].
AGO3 interacts with PTGES3 (IntAct/BioGRID) [PMID 25036637, 33961781]; PUM1 (BioGRID) [PMID 29395067]; QPCTL (IntAct/BioGRID) [PMID 19167051]; R3HDM2 (BioGRID) [PMID 29395067]; RAF1 (BioGRID) [PMID 36244648]; RANGRF (BioGRID) [PMID 26186194, 33961781]; RBM10 (IntAct) [PMID 19167051]; RBMS1 (BioGRID) [PMID 29395067]; RC3H1 (BioGRID) [PMID 29395067]; RNF113A (BioGRID) [PMID 35819319]; RUVBL2 (IntAct/BioGRID) [PMID 19167051]; SF3B6 (IntAct/BioGRID) [PMID 19167051]; SLC22A2 (IntAct/BioGRID) [PMID 21988832]; SLC25A3 (IntAct) [PMID 19167051]; SPIN1 (IntAct/BioGRID) [PMID 19167051]; SPSB4 (BioGRID) [PMID 33961781]; SPTAN1 (IntAct/BioGRID) [PMID 19167051]; SPTBN1 (IntAct/BioGRID) [PMID 19167051]; STAU1 (BioGRID) [PMID 36232890]; STK38 (IntAct/BioGRID) [PMID 19167051]; SUN2 (IntAct/BioGRID) [PMID 19167051]; TAB1 (IntAct/BioGRID) [PMID 19167051]; TARBP2 (BioGRID) [PMID 24778252]; THBS1 (BioGRID) [PMID 33961781]; TNRC6A (IntAct/BioGRID) [PMID 19324964, 19383768, 19470757, 24778252, 26496610, 28683311 and 2 more].
AGO3 interacts with TNRC6B (IntAct/BioGRID) [PMID 19167051, 19383768, 19470757, 24043833, 24778252, 26496610 and 1 more]; TNRC6C (IntAct/BioGRID) [PMID 19383768, 19470757, 24778252, 29395067]; TOMM20 (IntAct/BioGRID) [PMID 29568061]; TRIM21 (IntAct/BioGRID) [PMID 19167051]; TRIM24 (BioGRID) [PMID 35803934]; TRIM67 (BioGRID) [PMID 36215168]; TUBA1A (IntAct/BioGRID) [PMID 19167051]; TUBB (IntAct/BioGRID) [PMID 19167051]; TUBB2A (IntAct/BioGRID) [PMID 19167051]; TUBB4A (IntAct/BioGRID) [PMID 19167051]; TUBB4B (IntAct/BioGRID) [PMID 19167051]; UBAP2L (BioGRID) [PMID 29395067]; UBC (BioGRID) [PMID 16196087]; VIRMA (BioGRID) [PMID 29507755]; WDR77 (IntAct/BioGRID) [PMID 19167051]; WTIP (IntAct) [PMID 28683311]; XPO1 (BioGRID) [PMID 26673895]; YTHDF1 (BioGRID) [PMID 29395067]; YTHDF2 (BioGRID) [PMID 29395067]; YTHDF3 (BioGRID) [PMID 29395067]; ZC3H7A (BioGRID) [PMID 29395067]; ZC3HAV1 (BioGRID) [PMID 29395067]; ZFP36 (BioGRID) [PMID 29395067]; ZNF346 (BioGRID) [PMID 24778252].